glyoxalase metabolic pathway
Homo sapiens, Rat Genome Database Pathway Ontology annotations

The glyoxalase pathway is the main detoxifying  route to protect against the harmful effects of methylglyoxal (MG). The highly reactive dicarbonyl compound is primarily a by-product of glycolysis, but  it can also result as a by-product of fatty acid and protein metabolism. MG is also known as pyruvaldehyde or 2-oxopropanol.

Identifier: PW:0002615
Parent terms: is a glyoxylate and dicarboxylate metabolic pathway
Evidence codes: EXP inferred from experiment

Genes annotated directly (3):
- HAGH (hydroxyacylglutathione hydrolase): EXP from SMPDB
- GLO1 (glyoxalase I): EXP from SMPDB
- LDHD (lactate dehydrogenase D): EXP from SMPDB
